Organism: Homo sapiens
Source: Harmonizome dataset DrugBank Drug Targets
Set type: drug
Association: protein-drug associations by manual literature curation
Measurement: association by literature curation

Genes (19):
- GABRA5 (gamma-aminobutyric acid type A receptor subunit alpha5)
- GABRD (gamma-aminobutyric acid type A receptor subunit delta)
- GABRB2 (gamma-aminobutyric acid type A receptor subunit beta2)
- GABRA6 (gamma-aminobutyric acid type A receptor subunit alpha6)
- GABRA3 (gamma-aminobutyric acid type A receptor subunit alpha3)
- CYP2C19 (cytochrome P450 family 2 subfamily C member 19)
- GABRA1 (gamma-aminobutyric acid type A receptor subunit alpha1)
- GABRQ (gamma-aminobutyric acid type A receptor subunit theta)
- CYP2E1 (cytochrome P450 family 2 subfamily E member 1)
- GABRG3 (gamma-aminobutyric acid type A receptor subunit gamma3)
- GABRG1 (gamma-aminobutyric acid type A receptor subunit gamma1)
- GABRB3 (gamma-aminobutyric acid type A receptor subunit beta3)
- GABRE (gamma-aminobutyric acid type A receptor subunit epsilon)
- GABRA2 (gamma-aminobutyric acid type A receptor subunit alpha2)
- ABCB1 (ATP binding cassette subfamily B member 1)
- GABRA4 (gamma-aminobutyric acid type A receptor subunit alpha4)
- GABRG2 (gamma-aminobutyric acid type A receptor subunit gamma2)
- GABRP (gamma-aminobutyric acid type A receptor subunit pi)
- GABRB1 (gamma-aminobutyric acid type A receptor subunit beta1)

Gene list: Meprobamate
Link: http://www.drugbank.ca/drugs/DB00371
